# positive regulation of platelet-derived growth factor receptor signaling pathway

Organism: Macaca mulatta
Source: Gene Ontology annotations
Aspect: biological process
Evidence codes: IEA electronic annotation

Any process that increases the frequency, rate or extent of the platelet-derived growth factor receptor signaling pathway.

Genes annotated directly: involved in, IEA (4):
- IL1R1 (interleukin 1 receptor type 1)
- IL1B (interleukin 1 beta)
- F3 (coagulation factor III, tissue factor)
- F7 (coagulation factor VII)

Further genes annotated to more specific terms (2):
HIP1, HIP1R

Identifier: GO:0010641
Synonyms: positive regulation of platelet-derived growth factor receptor signalling pathway
Parent terms: is a positive regulation of signal transduction; is a regulation of platelet-derived growth factor receptor signaling pathway
Regulates: positively regulates platelet-derived growth factor receptor signaling pathway
Child terms with annotated genes: positive regulation of platelet-derived growth factor receptor-beta signaling pathway (2)
